# positive regulation of cell proliferation

Organism: Homo sapiens
Source: Harmonizome dataset GO Biological Process Annotations 2015
Set type: biological process

Any process that activates or increases the rate or extent of cell proliferation. (Gene Ontology, GO_0008284)

Genes (751):
ABCC4, ABL1, ACER2, ACER3, ACVRL1, ADA, ADAM10, ADAM17, ADCYAP1, ADK, ADM, ADRA1D, ADRA2A, AGGF1, AGT, AGTR2, AIF1, AKIRIN2, AKR1C2, AKR1C3, AKT1, ALDH1A2, ALDH3A1, ALOX12, ANG,
ANXA2, AQP1, AR, AREG, ARG1, ARHGAP5, ARNT, ARNT2, ASCL1, ASH2L, ASPM, ATF3, ATXN1L, AVP, AVPR1A, AVPR2, B4GALT1, BAD, BAMBI, BCL2, BCL2L1, BCL6, BIRC5, BIRC6, BLM,
BMP10, BMP2, BMP4, BMP5, BMP6, BMPR1A, BMPR2, BNC1, BRK1, BST1, BTC, C5AR1, C5AR2, CACUL1, CALCRL, CALR, CAMK2D, CAMP, CAPN1, CAPNS1, CARD11, CARM1, CARMIL2, CAV2, CAV3,
CCK, CCKBR, CCL11, CCL14, CCL19, CCL2, CCL24, CCL26, CCL5, CCN1, CCN2, CCNA2, CCNB1, CCND1, CCPG1, CCR2, CCR3, CD1D, CD24, CD248, CD274, CD276, CD28, CD38, CD3E,
CD40, CD46, CD47, CD55, CD59, CD74, CD80, CD81, CD86, CDC123, CDC20, CDC25B, CDC42, CDC7, CDCA7L, CDH13, CDH3, CDK1, CDK13, CDK2, CDK4, CDK6, CDKN1A, CDKN1B, CDON,
CDX2, CEP131, CEP43, CGA, CHP2, CHRD, CHRM1, CHRNB2, CIAO1, CIB1, CIP2A, CLCF1, CLEC11A, CNBP, CNOT6, CNOT6L, CNOT7, CNOT8, CNTF, CNTFR, COL18A1, CORO1A, CRH, CRIP2, CRIPTO,
CRLF1, CSF1, CSF1R, CSF2, CSF3, CSNK2A1, CSNK2A3, CTC1, CTF1, CTHRC1, CTNNB1, CTSH, CUL3, CUL4A, CXCL10, CXCL12, CXCL5, CXCR2, CYBA, CYP7B1, DBF4B, DCT, DDR2, DERL2, DHPS,
DISC1, DLG1, DLL4, DLX5, DLX6, DMRTA2, DNAJA2, DNAJA3, DPP4, DPPA2, DRD2, DRD3, DYNAP, E2F1, E2F3, EAPP, EBI3, ECM1, EDN1, EDN2, EDN3, EDNRA, EDNRB, EFNB1, EGF,
EGFL7, EGFR, EGR1, EGR3, EGR4, EIF5A, EIF5A2, ELANE, ELL3, EMP2, EPCAM, EPGN, EPHA1, EPO, ERBB2, ERBB4, EREG, ESM1, ESR1, ETS1, ETV5, EYA1, F2, F2R, F3,
FABP1, FADD, FASLG, FASTKD4, FBXW4, FER, FGF1, FGF10, FGF16, FGF17, FGF18, FGF19, FGF2, FGF20, FGF21, FGF3, FGF4, FGF5, FGF6, FGF7, FGF8, FGF9, FGFBP1, FGFR1, FGFR2,
FGFR3, FGFR4, FLT1, FLT3, FLT3LG, FLT4, FOSL1, FOSL2, FOXE3, FOXF1, FOXM1, FOXP1, FOXP2, FOXP3, FSHB, FTMT, FXN, FZD3, FZD7, FZR1, GAB2, GAK, GAREM1, GAS1, GAS6,
GATA1, GATA4, GATA6, GCNT2, GDF2, GDF9, GDNF, GFAP, GHRH, GHRHR, GKN1, GLI1, GLI3, GLP2R, GLUL, GNAI2, GPAM, GPER1, GPR183, GPR37L1, GREM1, GRK5, GRN, HAS2, HBEGF,
HCK, HDAC1, HDAC2, HDAC4, HES1, HES5, HEY2, HHLA2, HIF1A, HILPDA, HIPK1, HIPK2, HLA-DMB, HLA-DPA1, HLA-DPB1, HLA-E, HLX, HMGA2, HMGB2, HMGCR, HMGN5, HMOX1, HMX2, HOXA3, HOXC10,
HPN, HPSE, HRAS, HRH3, HSF4, HTR1A, HTR2A, HTR2B, HTRA1, HYAL1, ICMT, ID2, ID4, IFNG, IGF1, IGF1R, IGF2, IGFBP2, IHH, IL11, IL12A, IL12B, IL12RB1, IL12RB2, IL13,
IL13RA1, IL15, IL18, IL1B, IL2, IL21, IL23A, IL23R, IL24, IL2RA, IL3, IL31RA, IL34, IL4, IL5, IL6, IL6R, IL6ST, IL7, IL9, ILK, INS, INSL3, INSM1, INSR,
IQGAP3, IRAK1, IRAK4, IRS1, IRS2, ISL1, ITGA2, ITGAL, ITGAV, ITGB1, ITGB1BP1, ITGB3, JAK2, JAK3, JAML, JUN, KCNA5, KDM1A, KDM4C, KDR, KIF14, KIT, KITLG, KLB, KLF5,
KMT2D, KRAS, KRT6A, LACRT, LAMB1, LAMC1, LEF1, LEP, LIF, LIFR, LIG4, LIN28A, LRG1, LRP5, LRP6, LTA, LTBP3, LTF, LYN, MAB21L1, MAB21L2, MAP2K5, MAPK1, MARCKSL1, MAS1,
MATK, MCTS1, MDM2, MDM4, MECP2, MED1, MEF2C, MIF, MLXIPL, MMP12, MNAT1, MST1R, MTOR, MVD, MYC, MYCN, MYDGF, MYOCD, MZB1, N4BP2L2, NACC1, NACC2, NAMPT, NANOG, NAP1L1,
NCCRP1, NCK1, NCK2, NCKAP1L, NDUFS4, NES, NF1, NFATC2, NFYA, NGF, NGFR, NKX2-5, NKX2-6, NKX3-1, NMB, NME1, NOD2, NODAL, NOG, NOP2, NOTCH1, NOTCH2, NOTCH3, NOX1, NPY5R,
NR2E1, NR4A1, NRARP, NRAS, NRP1, NRP2, NTF3, NTN1, NTRK2, NTRK3, NUDT16, OCSTAMP, ODC1, OSM, OSMR, OSR1, OSR2, OTP, PAX2, PAX3, PAX6, PAX7, PAXBP1, PBX1, PDCD10,
PDCD1LG2, PDCD2, PDCD6, PDCL3, PDE4D, PDF, PDGFA, PDGFB, PDGFC, PDGFRA, PDGFRB, PDX1, PELI1, PGF, PGGT1B, PHIP, PID1, PITX2, PKHD1, PLA2G1B, PLAC8, PLAG1, PLXNB3, PNP, POU1F1,
POU3F2, POU3F3, PPARD, PPARGC1A, PPP1R16B, PRAME, PRAMEF1, PRAMEF15, PRAMEF16, PRAMEF17, PRAMEF2, PRAMEF22, PRAMEF6, PRDX3, PRKAA1, PRKCA, PRKCH, PRKCI, PRKCQ, PRKCZ, PRKD1, PRKD2, PROK1, PROX1, PRRX1,
PRRX2, PRTN3, PTEN, PTGFR, PTGS2, PTH1R, PTHLH, PTK2, PTK2B, PTN, PTPN6, PTPRC, PURA, PYCARD, RAB25, RAB5A, RAC2, RARA, RARB, RARG, RBPJ, REG1A, REG3A, REG3G, RELA,
RETN, RHOG, RICTOR, RIPK2, RNASEH2B, RNF187, ROGDI, ROMO1, RPA1, RPRD1B, RPS15A, RPS4X, RPS6KB1, RPS9, RPTOR, RREB1, RSU1, RTKN2, RUNX2, S100A13, S100A6, S100B, S1PR1, S1PR2, S1PR3,
SASH3, SCG2, SCN5A, SCX, SEMA5A, SERPINB3, SERPINB7, SERPINF2, SERTAD1, SETD1A, SFRP1, SFRP2, SHC1, SHC4, SHH, SHMT2, SHOX2, SIRPG, SIRT1, SIX1, SIX2, SKP2, SLAMF1, SLC25A27, SLC25A33,
SLC25A5, SLC35F6, SMAD4, SMARCD3, SMO, SOX10, SOX11, SOX15, SOX2, SOX4, SOX8, SOX9, SP6, SPDYA, SPHK1, SPHK2, SPTA1, SRPK2, SRSF6, SSBP3, SSR1, ST8SIA1, STAMBP, STAT1, STAT5A,
STAT5B, STX3, STX4, STXBP4, SUZ12, SYK, TAC1, TACR1, TBC1D8, TBX1, TBX18, TBX2, TBX20, TBX3, TBX5, TBXT, TCF7L2, TCIRG1, TEK, TFAP2B, TFF2, TGFA, TGFB1, TGFB2, TGFBR1,
TGFBR2, TGIF1, TGM2, THBS4, TIAL1, TICAM1, TIMP1, TIPIN, TIRAP, TLR4, TLX1, TMEM250, TMIGD2, TNC, TNF, TNFAIP3, TNFRSF11A, TNFRSF13C, TNFRSF4, TNFSF13, TNFSF13B, TNFSF4, TNFSF9, TNS3, TP63,
TPD52, TRAF5, TRAF6, TRPM4, TSC22D1, TSHR, TSPAN31, TSPO, TSPYL5, TTK, TWIST1, TWIST2, UBE2A, UFL1, UTS2, UTS2R, VASH2, VAV3, VCAM1, VEGFA, VEGFC, VEGFD, VIP, VIPR1, VSX2,
VTCN1, VWCE, WAPL, WDR48, WDR77, WNT1, WNT10B, WNT2, WNT3A, WNT5A, WNT7A, WNT7B, WWTR1, XBP1, XCL1, XRCC4, YAP1, ZAP70, ZMIZ1, ZNF16, ZNF268, ZNF335, ZNF580, ZNF703, ZP3,
ZP4

Link: http://amigo.geneontology.org/amigo/term/GO:0008284
